Curated Gene Ontology annotations of one organism
Evidence codes: ISS sequence or structural similarity

cytoplasm (cellular component, GO:0005737)
- velB (Velvet complex subunit B): located in, ISS

cytosol (cellular component, GO:0005829)
- NCS6 (Cytoplasmic tRNA 2-thiolation protein 1): located in, ISS

endoplasmic reticulum membrane (cellular component, GO:0005789)
- SEC11 (Signal peptidase complex catalytic subunit SEC11): located in, ISS

mitochondrial matrix (cellular component, GO:0005759)
- TSF1 (Elongation factor Ts, mitochondrial): located in, ISS

mitochondrial outer membrane (cellular component, GO:0005741)
- MCR1.1 (NADH-cytochrome b5 reductase 1): located in, ISS

nucleus (cellular component, GO:0005634)
- velB: located in, ISS

vacuolar membrane (cellular component, GO:0005774)
- LACBIDRAFT_294465 (Vacuolar membrane protease): located in, ISS

protein histidyl modification to diphthamide (biological process, GO:0017183)
- MCR1.1: involved in, ISS

tRNA thio-modification (biological process, GO:0034227)
- NCS6: involved in, ISS

tRNA wobble base 5-methoxycarbonylmethyl-2-thiouridinylation (biological process, GO:0002926)
- MCR1.1: involved in, ISS

tRNA wobble uridine modification (biological process, GO:0002098)
- NCS6: involved in, ISS

NADH dehydrogenase activity (molecular function, GO:0003954)
- MCR1.1: enables, ISS

cytochrome-b5 reductase activity, acting on NAD(P)H (molecular function, GO:0004128)
- MCR1.1: enables, ISS

cytochrome-b5 reductase activity, acting on NADH (molecular function, GO:0090524)
- MCR1.1: enables, ISS

signal peptidase activity (molecular function, GO:0009003)
- SEC11: enables, ISS

tRNA binding (molecular function, GO:0000049)
- NCS6: enables, ISS

Organism: Laccaria bicolor S238N-H82
